Organism: Bos taurus
Source: Gene Ontology annotations
Aspect: biological process
Evidence codes: IEA electronic annotation; ISS sequence or structural similarity

Genes annotated directly (1):
- SYNJ2BP (synaptojanin 2 binding protein): involved in, ISS

Genes annotated directly: involved in, IEA (7):
PIK3CB ALOX5 KLF2 E2F2 CREB3L1 ZNF354C THBS1

GO term: negative regulation of sprouting angiogenesis
Any process that stops, prevents or reduces the frequency, rate or extent of sprouting angiogenesis.
Identifier: GO:1903671
Synonyms: down regulation of sprouting angiogenesis; down-regulation of sprouting angiogenesis; downregulation of sprouting angiogenesis
Parent terms: is a negative regulation of angiogenesis; is a regulation of sprouting angiogenesis
Regulates: negatively regulates sprouting angiogenesis
